Organism: Homo sapiens
Source: Harmonizome
Gene-disease associations curated from genetic association studies

carcinoma, squamous cell;: CCND1, EGFR
anemia; malaria, cerebral; malaria, falciparum; parasitemia: IL1B, IL1R1
  disease cluster belonging to disease group infection (Genetic Association Database)
corneal dystrophies, hereditary;: HLA-F, TGFBI
hearing impairment; hearing loss; otosclerosis: COL1A1
  disease cluster belonging to disease group unknown (Genetic Association Database)
behcet's disease; vasculitis: NOS3
  disease cluster belonging to disease group immune (Genetic Association Database)
cholesterol; triglycerides; diabetes, type 2; cholesterol, ldl; lipoproteins; indulinh: CETP
  disease cluster belonging to disease group metabolic (Genetic Association Database)
atherosclerosis, coronary; hypertension: AGTR1, NOS3
  disease cluster belonging to disease group cardiovascular (Genetic Association Database)
osteoporosis, postmenopausal; bone density: CALCR
  disease cluster belonging to disease group metabolic (Genetic Association Database)
acute coronary syndrome; angina pectoris; inflammation: IL6
  disease cluster belonging to disease group cardiovascular (Genetic Association Database)
psoriasis; dermatitis and eczema: IL12B
  disease cluster belonging to disease group immune (Genetic Association Database)
diabetes, type 2 ; metabolic syndrome: HNF1A
  disease cluster belonging to disease group metabolic (Genetic Association Database)
carcinoma, squamous cell; laryngeal neoplasms; lung neoplasms: CHEK2
  disease cluster belonging to disease group cancer (Genetic Association Database)
breast cancer ovarian cancer: ITGB3
  disease cluster belonging to disease group cancer (Genetic Association Database)
dopamine transporter availability: SLC6A3
  disease cluster belonging to disease group unknown (Genetic Association Database)
recurrent spontaneous abortion: VEGFA
  Repeated episodes of abortion (Expulsion of the product of fertilization before completing the term of gestation) without deliberate interference. (Human Phenotype Ontology, HP_0200067)
atherosclerosis; carotid artery stenosis; carotid stenosis; inflammation: IFNG
  disease cluster belonging to disease group cardiovascular (Genetic Association Database)
anxiety disorder; depressive disorder, major; neuroticism: GAD1
  disease cluster belonging to disease group psych (Genetic Association Database)
hypertension; cardiovascular disease: ACE, AGT, NPR1, NPR3
  disease cluster belonging to disease group cardiovascular (Genetic Association Database)
cutaneous reactions to sulfonamides: CYP2C9, GSTP1, MPO, NQO1
  disease cluster belonging to disease group pharmacogenomic (Genetic Association Database)
colorectal neoplasms; liver neoplasms: TP53
  disease cluster belonging to disease group cancer (Genetic Association Database)
primary myelofibrosis; recurrence; thrombosis; venous thrombosis: JAK2
  disease cluster belonging to disease group unknown (Genetic Association Database)
non-hodgkin's b cell lymphoma: IL10
  disease cluster belonging to disease group cancer (Genetic Association Database)
cardiovascular diseases; hypertrophy, left ventricular; left ventricular hypertrophy: IL10, TGFB1, TNF
  disease cluster belonging to disease group cardiovascular (Genetic Association Database)
attention deficit hyperactivity disorder (time to onset): ADAMTS2, SULF2
  disease cluster belonging to disease group psych (Genetic Association Database)
hematologic neoplasms; precursor cell lymphoblastic leukemia-lymphoma: TPMT
  disease cluster belonging to disease group cancer (Genetic Association Database)
budd-chiari syndrome; venous thrombosis: JAK2
  disease cluster belonging to disease group unknown (Genetic Association Database)
diabetes mellitus, type 2; hyperlipidemias; insulin resistance; obesity: LTA, TNF
  disease cluster belonging to disease group metabolic (Genetic Association Database)
malaria infection: CD36, FCGR2A, HBB, NOS2, TNFAIP1
  disease cluster belonging to disease group infection (Genetic Association Database)
adenoma; adenomatous polyps; colorectal neoplasms: MTHFR
  disease cluster belonging to disease group cancer (Genetic Association Database)
diabetes complications; ischemic attack, transient; obesity; transient ischemic attack: APOE
  disease cluster belonging to disease group metabolic (Genetic Association Database)

Collection: GAD Gene-Disease Associations
